microRNA set: growth factor receptor binding (GO:0070851)
Species: Homo sapiens
Database: miEAA, GO Annotations indirect mature

microRNAs (65):
- hsa-miR-34a-5p
- hsa-miR-16-5p
- hsa-miR-3924
- hsa-miR-125a-3p
- hsa-miR-4756-5p
- hsa-miR-1249-5p
- hsa-miR-33b-5p
- hsa-miR-423-5p
- hsa-miR-655-3p
- hsa-miR-339-5p
- hsa-miR-4784
- hsa-miR-4510
- hsa-miR-765
- hsa-miR-6760-3p
- hsa-miR-6511a-5p
- hsa-miR-93-3p
- hsa-miR-6129
- hsa-miR-205-5p
- hsa-miR-3150b-3p
- hsa-miR-584-5p
- hsa-miR-23b-3p
- hsa-let-7b-5p
- hsa-miR-5007-5p
- hsa-miR-6133
- hsa-miR-186-5p
- hsa-miR-155-5p
- hsa-miR-935
- hsa-miR-6797-5p
- hsa-miR-128-3p
- hsa-miR-3612
- hsa-miR-374c-5p
- hsa-miR-4689
- hsa-miR-34c-3p
- hsa-miR-203a-3p
- hsa-miR-6858-5p
- hsa-miR-6127
- hsa-miR-5000-5p
- hsa-miR-455-5p
- hsa-let-7g-3p
- hsa-miR-135a-5p
- hsa-miR-769-5p
- hsa-miR-877-3p
- hsa-miR-5190
- hsa-miR-10a-5p
- hsa-let-7a-2-3p
- hsa-miR-21-5p
- hsa-miR-4276
- hsa-miR-4779
- hsa-miR-5580-3p
- hsa-miR-33a-5p
- hsa-miR-24-3p
- hsa-miR-431-5p
- hsa-miR-183-5p
- hsa-miR-6130
- hsa-miR-1208
- hsa-miR-106b-5p
- hsa-miR-31-5p
- hsa-miR-4739
- hsa-miR-500a-3p
- hsa-miR-562
- hsa-miR-1827
- hsa-miR-1910-3p
- hsa-miR-335-5p
- hsa-miR-650
- hsa-miR-1321
